PSMB11 (Homo sapiens): relations recorded in curated interaction databases

PSMB11 interacts with ATG5 (IntAct/BioGRID) [PMID 32296183]; HGS (IntAct/BioGRID) [PMID 32296183]; PITX1 (IntAct/BioGRID) [PMID 32296183]; PROP1 (IntAct/BioGRID) [PMID 32296183]; TLX3 (IntAct/BioGRID) [PMID 32296183].